Transcription factor: SP7 (Sp7 transcription factor)
Species: Homo sapiens
Database: ChEA3 tissue library, colon
Content: genes co-expressed with the factor in samples of this tissue

Co-expressed genes (300):
BPIFB6, CHIA, IL9RP2, KRTAP10-5, MTCYBP13, ERVW-2, HNRNPA3P13, MTCO3P35, GS1-600G8.4, OR10D3, KCTD9P3, MTND4P22, GPR139, RPL5P21, OR2T34, MFRP, SDR42E1P5, OR7E8P, CRIPTOP6, MTCO2P31, VN1R46P, DNAJB8, AC005255.6, AC003958.6, MTCO1P1,
MTND1P16, VSX2, SIGLEC29P, OR6C4, NANOS2, KRTAP4-11, E2F4P1, CICP8, OR5D16, MAS1LP2, AC063979.1, PPP1R26P5, IL36B, EIF4E1B, SPEM1, EDDM3DP, CYP2A7P1, MTATP6P17, SPATA31A3, AC006548.26, NUCLEOLINP2, SPATA31D1, TEX13B, GS1-388B5.1, OR7E105P,
MTCO1P9, BRWD1P3, AC073135.4, OR2T7, USP17L9P, AL137860.1, GARIN3, FAM180B, CH17-248H7.3, KRTAP10-1, TP53TG3HP, RP11-577N1.2, RP11-674I16.1, OR6C7P, USP17L6P, SSX5, RP11-460E7.8, PRR30, RP11-1109M24.13, OR7E31P, RP1-232L22__A.1, RP11-524L6.4, RP13-36G14.3, OR2N1P, GAPDHP47,
AF003529.2, OR5S1P, CTD-3116E22.6, MTCYBP23, RP11-552E4.3, KRTAP10-9, CYP2F1, OR7E83P, AC009299.4, TXNDC8, FKBP4P8, OR8B8, PCARE, UPF3AP1, FGF17, FCGR2C, RP11-989E6.11, GCNT1P5, MC2R, GPR179, LIPN, SSX2B, HLA-DRB9, CTB-83J4.3, VN1R79P,
CLEC4F, RP11-126O22.3, OR2M1P, HLA-DRB8, MS4A14, PRAMEF18, MTND2P7, RP11-477J21.2, SPATA31D3, OR4F13P, U82671.8, MTND6P10, OR2AK2, IL9, OR7E115P, AC026369.1, OR7E93P, SIGLEC30P, MEPE, CYP11A1, RP11-925D8.3, CYP11B2, OR13D2P, OR6C74, ADGRE4P,
OR2AJ1, TP53TG3E, RP11-521C20.1, RP11-392L5.2, CH17-8C20.5, C10orf53, PSMD8P1, OR6N1, MTCO1P48, BP-2171C21.4, HTR1DP1, RP11-311B14.1, CCL3L1, IGHEP2, MUC16, EGR2, CCL3L3, RP11-553D4.2, LL22NC03-84E4.13, OR51T1, UBL4B, SACK1C, RP11-12A2.1, GOLGA6L7, UBQLN3,
DNM1P34, OR7E94P, SPC25, NANOGP4, COL20A1, RP11-507K12.1, RP11-34E5.4, FNTAP1, SIPA1L1, CFAP99, RP11-104H15.12, HNRNPA3P15, OR10J1, CTTNBP2, DCDC1, ESRRAP1, OR2AT4, FAM186B, AC009237.10, MUC15, GOLGA6B, RP11-640B6.1, MTND5P32, CFAP144P1, DEFB119,
ANKRD60, HSPD1P15, RP11-244K5.6, RP11-632K20.6, UCP3, RP11-98J23.1, CD101, ATP13A5, GSTA5, KIR3DL3, RP11-101K23.1, GS1-383H3.6, CH17-39B16.2, MTATP6P22, GOLGA8UP, OR2T6, FAM231A, AC084121.17, AC114783.1, RP3-522P13.2, KLF3P1, MS4A4E, EMX1, FAM166AP9, NR4A2,
PAGE3, HNRNPA3P14, CTSLP6, H1-8, RYR1, OR7E136P, SHISA7, HHATL, SRRM4, ZKSCAN7P1, MTND6P17, GABRP, ZFHX2, PRR32, RP11-1081L13.3, IFITM10, RP11-12A20.7, RCVRN, OR52J1P, KRT82, LRRC37A15P, GRM4, TEX47, TTYH2, OR8A1,
MAGEC3, SMCR8, SHC1P1, CICP18, POM121L2, FOXR2, HERC2P5, OR10AD1, RP11-321E2.2, OR6J1, HERC2P8, DNAI2, KLF8P1, KRT85, ATG7, DIPK1C, RP1-43O17.2, NLRP3, OR5B2, CCT6B, C20orf173, OR10Z1, OR52E2, P2RX2, PHACTR1,
RPL12P5, KLHL15, RP11-153M7.3, PLAUR, CH507-254M2.4, PSD2, OR7E109P, C9orf57, FAM78B, CSF1R, C4orf36, GPR156, KCTD9P1, RP11-342M1.6, WBP1LP7, KCNK16, SLC9A4, DBR1, HIPK4, SPATA31A6, RPGRIP1, LEKR1, POLR1F, IL1B, CDH22,
MTRNR2L11, AC139712.2, FGF6, CPNE9, IFNWP2, CDKL5, GPER1, ZNF124, RPSAP61, CIITA, NPIPB6, PCDHA8, GLP1R, SLCO1A2, CFAP161, RP11-727F15.14, GLRA3, TTC21A, CNBD2, TTLL9, OR7E106P, RP11-359H3.4, CCL4L2, OR51A8P, OR7E37P
